Organism: Mus musculus
Source: miEAA, miRBase Pubmed precursor

microRNAs (15):
- mmu-mir-134
- mmu-mir-154
- mmu-mir-323
- mmu-mir-329
- mmu-mir-337
- mmu-mir-342
- mmu-mir-345
- mmu-mir-370
- mmu-mir-376a
- mmu-mir-376b
- mmu-mir-380
- mmu-mir-409
- mmu-mir-410
- mmu-mir-411
- mmu-mir-412

microRNA set: 15310658
